GO term: regulation of lymphocyte migration
Species: Canis lupus familiaris
Database: Gene Ontology annotations
Description: Any process that modulates the frequency, rate or extent of lymphocyte migration.
Identifier: GO:2000401
Parent terms: is a regulation of mononuclear cell migration
Regulates: regulates lymphocyte migration
Child terms with annotated genes: regulation of lymphocyte chemotaxis (12); negative regulation of lymphocyte migration (8); positive regulation of lymphocyte migration (20); regulation of T cell migration (23)
Aspect: biological process
Evidence codes: IBA biological aspect of ancestor; IEA electronic annotation

Genes annotated directly (3):
- GCSAML (germinal center associated signaling and motility like): involved in, IEA
- GCSAM (germinal center associated signaling and motility): involved in, IEA
- STK10 (serine/threonine kinase 10): involved in, IBA; IEA

Further genes annotated to more specific terms (31):
- ABL1 (ABL proto-oncogene 1, non-receptor tyrosine kinase)
- ADAM10 (ADAM metallopeptidase domain 10)
- ADTRP (androgen dependent TFPI regulating protein)
- AIF1 (allograft inflammatory factor 1)
- AIRE (autoimmune regulator)
- ASCL2 (achaete-scute family bHLH transcription factor 2)
- CCL3 (chemokine (C-C motif) ligand 3)
- CCR2 (C-C motif chemokine receptor 2)
- CD69 (CD69 molecule)
- CXCL10 (C-X-C motif chemokine ligand 10)
- CXCL13 (C-X-C motif chemokine ligand 13)
- DOCK8 (dedicator of cytokinesis 8)
- FADD (Fas associated via death domain)
- GPR15LG (G protein-coupled receptor 15 ligand)
- IL27RA (interleukin 27 receptor subunit alpha)
- JAM2 (junctional adhesion molecule 2)
- KLRK1 (killer cell lectin like receptor K1)
- LRCH1 (leucine rich repeats and calponin homology domain containing 1)
- MADCAM1 (mucosal vascular addressin cell adhesion molecule 1)
- MIA3 (MIA SH3 domain ER export factor 3)
- OXSR1 (oxidative stress responsive kinase 1)
- P4HB (prolyl 4-hydroxylase subunit beta)
- PADI2 (peptidyl arginine deiminase 2)
- PTK2B (protein tyrosine kinase 2 beta)
- PYCARD (PYD and CARD domain containing)
- RHOA (ras homolog family member A)
- SPN (sialophorin)
- STK39 (serine/threonine kinase 39)
- TNFRSF14 (TNF receptor superfamily member 14)
- WNK1 (WNK lysine deficient protein kinase 1)
- WNT5A (Wnt family member 5A)
